# behavioral fear response

Organism: Danio rerio
Source: ZFIN single-gene phenotypes, by affected structure or process
Aspect: biological process

An acute behavioral change resulting from a perceived external threat.

Genes whose perturbation gives this phenotype (10):
- katnal2 (katanin p60 subunit A like 2): (increased frequency) katnal2<zf3701/zf3701> ZDB-PUB-220813-3
- vrk1 (VRK serine/threonine kinase 1): (decreased process quality) vrk1<zf4093/zf4093> (AB) ZDB-PUB-230712-36
- dhcr7 (7-dehydrocholesterol reductase): (decreased process quality) dhcr7<oi14/oi14> ZDB-PUB-240417-4
- fcsk (fucose kinase): (increased process quality) fcsk<hzu301/hzu301> (AB) ZDB-PUB-250307-29
- th (tyrosine hydroxylase): (arrested) TL + MO1-th ZDB-PUB-120813-11; (arrested) TL + MO2-th ZDB-PUB-120813-11
- znf536 (zinc finger protein 536): (decreased process quality) znf536<ck109a/ck109a> ZDB-PUB-240209-9
- npy (neuropeptide Y): (increased occurrence) npy<kgs1/kgs1> ZDB-PUB-200422-23; (increased occurrence) npy<kgs2/kgs2> ZDB-PUB-200422-23
- tafa2: (increased occurrence) tafa2<ck001a/ck001a> ZDB-PUB-180118-14
- pank2 (pantothenate kinase 2): (disrupted) pank2<ubx1/ubx1> ZDB-PUB-221115-30
- lrrtm4l1 (leucine rich repeat transmembrane neuronal 4 like 1): (increased process quality) lrrtm4l1<sa21708/sa21708> ZDB-PUB-250405-4

Identifier: GO:0001662
Synonyms: behavioural fear response
Parent terms: is a behavioral defense response; is a fear response
